very-long-chain 3-oxoacyl-CoA reductase activity
Schizosaccharomyces pombe, Gene Ontology annotations

Catalysis of the reaction: a very-long-chain (3R)-3-hydroxyacyl-CoA + NADP+ = a very-long-chain 3-oxoacyl-CoA + H+ + NADPH. This reaction is the second (reduction) step of the four-step fatty acid elongation cycle in the endoplasmic reticulum that extends fatty acids of C-16 or longer with an additional 2-C unit.

Identifier: GO:0141040
Parent terms: is a oxidoreductase activity, acting on the CH-OH group of donors, NAD or NADP as acceptor
Aspect: molecular function
Evidence codes: IEA electronic annotation

Genes annotated directly (1):
- ifa38 (ketoreductase): enables, IEA
